Disease: photosensitive trichothiodystrophy 2
Species: Caenorhabditis elegans
Database: Alliance of Genome Resources disease annotations
Description: A photosensitive trichothiodystrophy that has material basis in homozygous or compound heterozygous mutation in the ERCC3 gene on chromosome 2q14.3.
Identifier: DOID:0111869
Synonyms: TTD2
Parent terms: is a autosomal recessive disease; is a photosensitive trichothiodystrophy
Evidence codes: IEA electronic annotation

Associated genes (1):
- xpb-1 (General transcription and DNA repair factor IIH helicase/translocase subunit XPB): implicated via orthology, IEA based on ERCC3 (Hsa)
